arachidonate metabolic process
Homo sapiens, Harmonizome dataset GO Biological Process Annotations 2025

Link: http://amigo.geneontology.org/amigo/term/GO:0019369
Set type: biological process
Association: gene-biological process associations from curated gene annotations
Measurement: association by literature curation

Genes (50):
CYP4F2, ALOX15, MGLL, CYP2D7, CYP2C8, ABHD12, ABHD6, CYP2J2, GPX4, ALOX15B, CYP4Z1, CYP4F8, PTGS1, PNPLA8, CYP2F1, CYP1A2, CYP4F11, CYP2S1, CYP2E1, LOC107987479, CTHRC1, PLA2G10, CYP4F12, FAAH2, FA2H,
EPHX1, CYP2C9, PTGS2, DAGLB, DAGLA, CYP2A13, CYP2U1, ALOX12B, ALOX5, GPX1, CYP4A11, CYP2A7, CYP1A1, CYP1B1, PLA2G4C, ALOX12, CYP2A6, AWAT1, CYP4F3, ALOXE3, CYP2C19, CYP2B6, PLA2G4A, PLA2G4B, CYP4A22
